Disease: hereditary spastic paraplegia 85
Species: Rattus norvegicus
Database: Rat Genome Database disease ontology annotations
Description: A hereditary spastic paraplegia characterized by onset of motor symptoms (e.g. spasticity and hyperreflexia of the lower limbs) in the first few years of life that has material basis in homozygous or compound heterozygous mutation in the RNF170 gene on chromosome 8p11.21.
Identifier: DOID:0112345
Synonyms: spastic paraplegia 85 autosomal recessive; SPG85
Parent terms: is a autosomal recessive disease; is a hereditary spastic paraplegia
Evidence codes: ISO sequence orthology

Genes annotated directly (1):
- Rnf170 (ring finger protein 170): ISO from OMIM; ISO from ClinVar PMID:25741868
